Organism: Drosophila melanogaster
Source: Alliance of Genome Resources disease annotations
Evidence codes: IEA electronic annotation

Associated genes (1):
- para (paralytic): implicated via orthology, IEA based on SCN2A (Hsa)

Disease: developmental and epileptic encephalopathy 11
A developmental and epileptic encephalopathy characterized by infantile onset of refractory seizures, delayed neurologic development, and persistent neurologic abnormalities that has material basis in heterozygous mutation in the SCN2A gene on chromosome 2q24.
Identifier: DOID:0080421
Synonyms: DEE11; early infantile epileptic encephalopathy 11; EIEE11; SCN2A-RELATED GENERALIZED EPILEPSY WITH FEBRILE SEIZURES PLUS
Parent terms: is a early infantile epileptic encephalopathy; is a autosomal dominant disease; is a developmental and epileptic encephalopathy
